decreased rate of cytoplasmic microtubule polymerization during mitotic interphase
Schizosaccharomyces pombe, PomBase single-locus phenotype annotations

A microtubule cytoskeleton organization phenotype observed during mitotic interphase in which cytoplasmic microtubule polymerization, i.e. the addition of tubulin dimers to the plus end of a microtubule occurs at a lower rate, or speed, than normal.

Identifier: FYPO:0009000
Synonyms: decreased cytoplasmic microtubule growth rate during mitotic interphase; decreased cytoplasmic microtubule growth speed during mitotic interphase; decreased cytoplasmic microtubule polymerisation speed during mitotic interphase; decreased cytoplasmic microtubule polymerization speed during mitotic interphase; decreased rate of cytoplasmic microtubule polymerisation during mitotic interphase
Parent terms: is a decreased rate of microtubule polymerization during vegetative growth

Genes whose perturbation gives this phenotype (2):
- rqc2 (ribosome quality control complex subunit Rqc2): rqc2delta (deletion, microscopy) PMID:24928430
- tea2 (kinesin family plus-end directed microtubule motor Tea2): tea2delta (deletion, microscopy) PMID:36633091
